iron ion export across plasma membrane
Mus musculus, Gene Ontology annotations

The directed movement of iron ions from inside of a cell, across the plasma membrane and into the extracellular region.

Identifier: GO:1903988
Parent terms: is a iron ion transmembrane transport; is a export across plasma membrane
Aspect: biological process
Evidence codes: IDA direct assay

Genes annotated directly (1):
- Slc40a1 (solute carrier family 40 (iron-regulated transporter), member 1): involved in, IDA PMID:15514116; IDA PMID:30647129
